vab-7 (Homeobox protein vab-7) (part 2 of 4)
Caenorhabditis elegans, TF2DNA, genes with a predicted binding site upstream

Predicted targets, continued:
F40G12.11, gnrr-4, srp-5, gly-3, ptps-1, Y43F8C.17, srw-10, F58F9.1, cdkr-3, tag-276, aipl-1, oac-53, F37H8.5, lgg-3, W05F2.8, C49G9.2, R05H10.3, bir-2, Y38C1AB.1, bus-8, mpz-3, EEED8.18, clec-80, cla-1, tbb-2,
ZC434.4, wrt-2, nonu-1, tsp-14, T09A5.4, Y25C1A.14, aco-1, pas-4, K10H10.6, C07G3.8, Y106G6E.8, clec-243, F10G7.9, Y50D7A.8, gex-4, F28C6.10, C10B5.1, C34C6.3, M199.134, C55C3.7, nhr-49, clec-227, F39F10.5, F55G1.15, C26D10.4,
lec-7, F33E11.3, ptr-20, Y53C12A.8, F36D1.4, T26H8.4, bud-13, C24A11.6, frk-1, F20A1.8, wrt-8, ttr-32, B0478.3, Y71A12B.11, skp-1, rpt-4, gldi-5, F52E10.4, T10B11.6, Y57G11C.18, zmp-4, Y71G12B.35, F08G2.4, mcp-1, R193.2,
hpo-32, grl-10, F53F4.1, cct-5, C41G6.12, pid-3, C16B8.3, K01A2.10, str-134, F10C1.9, sulp-1, mrpl-23, idpp-9, H12D21.11, bkip-1, pgp-5, R07B7.10, C17E4.10, W09G12.8, nucl-1, K07B1.4, abcf-1, nhr-96, rsr-2, Y54E2A.8,
F56F4.4, F39E9.7, T28B8.4, byn-1, F52F10.2, oac-9, rgs-7, F59B2.8, dbd-6, Y82E9BR.6, F55G11.1, acbp-3, srt-65, ath-1, nmy-1, Y73E7A.6, C46E10.1, srlf-3, Y38H8A.2, pqn-52, W03D8.8, kin-3, C52E4.7, sun-1, col-43,
F49E8.7, R07E4.5, math-49, C52E2.4, ltah-1.1, F30F8.9, C07D10.6, sap-140, T20F10.5, W03D2.9, C10A4.2, clpr-4, srw-98, M01H9.5, T09D3.3, F26F12.5, msp-81, dbd-9, fbxa-97, ugt-59, ddx-52, srxa-12, K11H12.7, B0304.2, slc-25A46,
tbcd-1, F08G2.8, hsf-1, osm-6, C26D10.3, gtnt-7, hpo-9, srw-41, F29G9.1, T08G5.9, T26A5.6, scl-3, cyp-29A2, F18G5.5, Y38E10A.2, Y6G8.9, Y71F9B.9, str-41, ZK1307.7, gly-2, spia-1, zhp-2, T15B7.14, Y17G9B.11, cgt-1,
lact-2, hsb-1, fbxc-15, skr-16, ttbk-4, srw-107, aex-1, srx-22, gex-2, spi-3, T11F8.4, M02B1.4, daf-15, pot-2, T27F6.10, srd-61, swsn-3, ZK1320.7, F11E6.9, C17H12.10, R09H10.3, C04B4.6, F36H9.2, rep-1, sru-22,
nhr-85, tsp-11, T01H3.5, Y44A6C.1, Y43F8B.17, F32B5.2, lgc-23, ZK669.3, clec-226, algn-3, mdt-8, anmt-2, Y69A2AR.23, sas-1, F53C3.5, knl-2, F18C5.5, K11G9.5, F52H2.1, dod-18, asp-7, cut-6, ndub-3, F58A6.5, ensh-1,
Y5F2A.3, C48B6.4, prk-1, F08F1.4, wdr-62, arrd-23, F53H4.6, cah-4, lpr-2, hda-11, uig-1, ZK512.4, C13C4.7, snb-7, C50H2.13, nssp-36, madd-3, rabr-3, R06F6.8, hir-1, F37C4.4, T10D4.14, Y48E1C.4, uggt-2, lido-6,
gba-4, gon-4, spe-51, Y48B6A.5, W01B6.4, atg-4.2, srw-22, srg-67, col-45, ltah-1.2, T21G5.1, C34D10.1, F35F10.13, mtg-1, phy-4, pcp-1, srz-28, Y41E3.22, nhr-98, C41H7.1, F26A1.8, K08C7.1, Y71G12B.17, irld-14, str-262,
pugs-3, C37E2.2, 21ur-14437, str-61, Y71H2B.2, ztf-11, ets-7, col-151, C38D9.2, F19G12.3, srg-69, nssp-1, C33C12.4, Y55F3C.9, F52E4.5, W09D6.1, T21E8.6, gap-2, C48B6.10, pycr-1, T05A8.8, M176.10, ptr-21, F47F6.4, B0554.7,
Y82E9BR.10, F22F1.3, R10E8.8, toe-2, nssp-2, F09C6.14, Y73F8A.35, B0228.6, C55A1.6, Y97E10AR.8, T05B4.12, dod-3, K03A1.4, sru-19, srg-28, ZK863.8, sul-1, C23G10.5, rlbp-1, sru-36, C34F6.9, sri-24, T01C3.11, F52E1.2, M70.3,
F14H3.6, F48F7.3, nlp-7, clec-98, nhr-62, lury-1, ceh-32, golg-4, F58E6.13, cwp-2, clec-259, H04M03.11, C34F6.11, plg-1, F17C8.6, nhr-184, D2030.8, R08D7.5, C31B8.9, pdfr-1, F46H5.5, psr-1, nhx-6, C04B4.2, F07E5.5,
fem-2, C35B1.5, rcq-5, srg-50, nol-53, mans-4, clk-1, uggt-1, Y47D7A.13, mdt-27, T24D5.4, R08A2.7, T13G4.1, H25P19.1, F56C3.7, C54D10.5, C18C4.5, mps-4, F25G6.9, E02H1.1, T28F3.9, F47C12.8, srh-70, fbxb-101, smg-2,
gtl-1, kin-4, Y94H6A.5, smoc-1, Y49E10.4, perm-1, nep-16, ckk-1, ZK973.8, spp-8, M01F1.8, rabn-5, cbn-1, aqp-8, mmcm-1, slrp-1, C35C5.9, spo-11, sut-6, R10E8.2, sru-48, C32D5.7, fig-1, F59E11.7, F13C5.3,
K08E7.5, rbpl-1, rrp-8, str-240, daf-28, degl-1, nssp-19, htas-1, F42G4.7, dhs-18, set-20, hlh-25, F56C3.10, C34C12.9, C32H11.11, rad-54.L2, Y48A6B.8, R04B3.1, C32H11.3, fum-1, R13H7.2, ZC239.13, B0564.2, T23B3.6, K02E7.7,
F54D12.7, F41E6.5, ran-2, F14B8.5, F54F12.2, her-1, C23G10.10, C33C12.10, Y39A1A.16, Y38E10A.14, srh-31, pcp-5, did-2, T05C3.2, F47D12.6, ZK813.1, T24E12.11, sel-11, sre-1, otpl-6, ppcd-1, cutl-18, insc-1, prdx-2, srp-1,
idpp-12, Y113G7A.16, tmem-184, rund-1, nhr-78, rpl-8, F11C1.9, K04G2.9, Y71F9B.6, srw-99, W03C9.8, npax-1, Y38H6C.20, C53C11.1, W03G9.10, pqn-80, lrx-1, pal-1, pbs-6, F10D11.6, rpt-5, E02H9.7, srw-72, Y62E10A.20, F48E3.2,
brap-2, Y26D4A.13, slc-25A21, cox-6B, mfsd-13.1, wdr-48, Y75B8A.18, M176.11, xbp-1, F57G4.10, W02D7.9, nhr-205, dmd-4, ceh-19, nhr-159, nars-2, col-140, C04G6.4, F36A2.3, F45F2.10, nhr-247, srt-37, serp-1.1, F16G10.2, T16H12.1,
C05D12.7, Y105E8A.11, prdx-6, srsx-8, sri-33, fbxa-156, nssp-90, tph-1, pqn-68, Y37E11AL.5, K09D9.9, F39F10.2, ttr-54, cdh-3, dbl-1, pah-1, C05D9.9, hap-1, clec-27, srg-64, nspb-6, H06H21.8, srxa-16, fshr-1, F20D6.10,
tra-3, tag-278, F47B10.6, Y46G5A.29, ril-2, scl-10, srx-135, clec-221, K07D4.4, clec-211, E02H4.8, srw-30, B0261.5, dpy-31, Y51B9A.14, D2007.3, K11E4.6, cbs-1, F35H12.5, bath-44, rab-14, irld-66, F31E9.3, dnj-17, sec-24.2,
K06H7.7, mltn-10, F09G2.1, Y62E10A.3, rps-9, 21ur-2108, C14A4.9, E02C12.10, nssp-42, gcy-1, C23H4.6, Y57A10C.11, Y41E3.7, T23G11.10, srw-100, R07A4.2, fbxc-2, F22D6.9, srg-41, tbx-39, nhr-4, daao-1, str-141, dsc-4, fip-5,
bckd-1B, nspg-3, nssp-14, puf-8, K02D10.2, T25G3.3, Y57A10A.29, K03H1.13, T04H1.5, C17A2.7, T07D3.3, cpg-3, nhr-115, Y97E10AR.4, tig-3, B0207.11, Y32G9A.5, K07A12.8, mask-1, F31F4.11, trpa-1, F43C1.5, irk-3, math-31, C09E7.9,
F58F9.3, abts-3, bli-6, T13C2.7, sulp-3, srw-8, C15F1.8, Y71A12B.10, H05O09.3, nspe-2, ddo-1, klc-2, F11D5.6, ucr-11, nhr-75, F41H10.4, clec-128, srx-112, srsx-26, F53B1.3, comt-2, panl-3, glb-9, C18H9.6, col-37,
rab-5, nimk-1, srv-27, arx-4, C24D10.5, C07E3.8, dyf-7, D2045.9, str-185, K05C4.7, spig-20, F49E11.2, Y54E2A.9, lgc-11, eif-3.F, C53B7.2, ZK973.4, C18E3.4, gpa-10, grd-8, ceeh-1, syf-1, F13B12.2, Y71A12B.24, xrep-4,
F36A2.9, egl-15, clec-214, F15G9.2, stam-1, Y38H6C.24, Y17G9A.3, best-5, npp-12, ncbp-1, toe-4, mfsd-6, sar-1, pis-1, pigl-1, F55G11.7, dnj-21, W09C2.8, C24F3.2, C01H6.3, cpna-2, T25G12.13, otpl-1, C39D10.11, str-108,
dhhc-13, dlc-2, ZK813.4, D2096.11, gtnt-57, F53F8.6, F26C11.3, gsox-1, rpl-23, glb-32, apy-1, C16E9.1, fbxc-38, epg-2, B0507.6, coh-3, Y11D7A.5, mrpl-34, msp-38, paqr-1, W03D8.3, trap-4, F59B8.1, swip-10, srd-63,
C24H11.2, sre-47, F56A11.5, R04A9.7, F27C1.11, F10E9.5, sars-2, Y113G7A.13, asp-15, C38C10.3, cest-35.1, zip-2, algn-10, pqn-36, tat-2, yju-2, mff-2, sru-3, rpl-37.2, ugt-12, C46H11.6, srh-8, ethe-1, dex-1, gly-7,
srbc-14, irld-22, C05A9.2, B0507.15, glb-4, srw-82, mics-1, C13C4.8, C25A11.1, K02F2.5, nuaf-1, erl-1, F12F6.8, T25G12.3, clpr-3, F15D4.6, F32A11.1, Y38F2AR.13, scly-1, tcer-1, T24F1.4, T22D1.17, lgc-39, ins-39, K10D11.7,
T25G12.2, Y71A12B.12, cyp-33C2, kin-34, cyb-1, hmg-5, R02F2.1, cut-1, F16G10.5, ddx-19, B0336.7, twk-37, F28H7.2, tag-234, col-125, alh-11, str-231, Y32B12B.2, lpl-1, F26A1.9, cdd-2, C40C9.4, skr-18, nlp-14, chil-6,
eas-1, H14A12.3, arl-3, Y39B6A.43, ccep-290, H10D12.2, cytb-5.2, nspb-5, ppk-1, smc-4, hmg-20, Y105E8B.9, AH10.2, sru-15, cnx-1, bbs-5, ekl-1, dod-23, cyp-37A1, dars-2, srd-2, str-68, swp-1, C46H11.1, E02D9.1,
srh-289, haf-1, ssp-10, R04B5.11, srh-166, C17D12.3, pdhk-2, T25F10.4, cyp-35D1, amn-1, rga-4, T01D1.8, lron-8, Y108F1.1, larp-5, T01D3.6, C10E2.4, sra-32, fbxa-142, F35H12.7, ztf-23, ins-18, pas-2, mxl-2, srxa-13,
C17H12.11, sri-18, AH9.1, T23F4.2, fbxa-185, zim-2, klp-17, F23F12.3, rbx-2, dnj-9, srw-84, K01A6.8, fbxc-43, mrpl-41, him-14, kin-33, C54F6.16, Y69E1A.4, Y69E1A.3, sptl-1, B0228.7, irld-13, K05D4.9, pfk-1.2, F36H12.4,
oig-1, mon-2, srv-22, F53B3.3, F22B5.10, C35A5.3, coq-1, npp-7, srbc-36, F49C12.1, fbxa-200, scrm-6, oac-32, sra-22, hsp-17, C18A3.7, srbc-29, T22C1.11, map-1, B0281.1, cin-4, lpd-5, ptp-8, T03F6.4, fbxb-22,
srw-58, C56G2.15, bra-1, cdkl-1, bath-10, srbc-45, ape-1, fbxa-166, cbd-1, dct-15, R04D3.4, ZK994.1, fbxb-95, pid-1, C09E7.10, Y57G11C.7, ced-3, pcn-1, F07B10.4, poml-3, pph-5, hlh-34, thum-3, ZK1307.3, srd-74,
Y49E10.25, efl-1, jnk-1, tftc-5, cutl-13, F21C10.4, cest-35.2, dve-1, str-125, srw-43, C24G6.8, hrg-11.2, R04A9.3, adt-3, K10B2.4, ddr-1, H01G02.3, F47C12.1, nas-14, rad-50, C26E1.2, idpp-1, Y15E3A.5, Y111B2A.9, F26D11.1,
bltp-3B, srd-46, C27B7.2, fbxa-148, clec-69, tag-191, pnn-1, fbxc-23, twk-13, F46E10.2, clp-10, dhc-4, gst-18, fbxa-203, nhr-17, F08F1.9, F32B6.4, daf-12, F27D9.3, phdh-1, pqn-62, smg-4, C12D8.20, Y116F11B.14, F46G10.2,
F33A8.4, lido-17, Y75B8A.23, wbp-2, R10E8.6, tba-5, C12D12.4, prx-10, F26F2.8, C18E9.5, lsy-13, C08H9.15, Y73B3A.4, dhs-15, Y55F3BR.2, sgn-1, prdm-14, C17A2.4, spon-1, clec-264, lgc-56, ZK177.1, ekl-5, Y59E9AR.2, F36D1.13,
emb-9, srbc-77, catp-6, ZK418.13, Y51A2B.6, F20B6.4, spat-2, F21C3.7, srw-11, lpr-1, ttll-9, wrm-1, taf-13, abu-2, acy-1, tyr-2, F27D9.7, atp-5, Y37A1A.3, Y6G8.5, Y9C9A.8, str-6, F59E11.2, R07E4.3, F10G8.9,
F31F4.1, W02D7.12, T26E3.5, npr-31, pqn-92, srt-61, K01A12.3, ttr-49, fbxc-5, C03H5.6, E03G2.1, faxc-1, R12B2.2, srbc-21, srx-13, klo-2, cogc-4, rpn-11, F57G12.2, F26F12.8, rars-1, rpc-1, C35E7.3, unc-89, pals-9,
ent-7, srm-2, T01C8.3, sre-31, tag-280, F48B9.8, C05E4.12, F42C5.6, mak-1, slc-17.2, Y38H6C.21, fis-1, srz-54, wago-4, rfl-1, EGAP5.1, Y53F4B.24, dsh-1, alfa-1, smg-6, F42G2.5, T19C3.5, vpr-1, Y41G9A.6, acr-19,
dhs-3, ZC190.2, oac-43, comt-1, C16D2.3, Y105C5A.24, Y54H5A.2, Y57G7A.5, srh-250, R02E4.2, ttr-18, ing-3, W05B10.3, unc-70, srh-182, Y22F5A.11, C18D11.3, C35D10.5, K12B6.6, Y49F6C.8, nspa-2, C02F12.5, F14D7.6, ergi-1, skr-13,
fbxa-81, cyk-7, copd-1, F53F4.16, Y17G7B.17, F13A2.5, nep-13, M199.9, Y71A12B.25, F54D12.1, F07E5.8, K01A2.4, cyp-13A1, C14C11.1, B0218.5, gem-4, str-71, sel-5, F16C3.4, nhr-249, tatn-1, enri-1, xol-1, ssb-1, mpc-1,
C16C8.16, Y102A11A.3, nas-2, grl-8, C06C3.4, Y26D4A.5, sql-1, dvc-1, srw-118, srj-18, fbxb-24, nmad-1, Y73B6BL.23, mrpl-51, jmjd-4, pana-1, ttr-10, K01A11.1, myrf-1, ubc-24, fipr-16, ztf-16, C14A11.6, 21ur-10109, Y97E10AR.2,
twk-34, snf-8, F36H12.15, fbxc-39, ZC317.6, aqp-4, C17G10.1, F14H12.17, rplp-0, srh-28, cwp-5, cfap-36, C34H4.2, D2096.12, copg-1, cpt-2, C06E4.6, Y49E10.10, ife-3, Y6B3B.3, W06E11.1, F27D4.8, rnp-1, F33E2.7, srg-16,
col-177, ceh-88, fbxa-42, sdz-9, C17F4.11, nssp-30, C34G6.3, T25D3.4, Y1A5A.1, bud-31, C32F10.8, col-101, pola-1, srj-26, skr-20, clec-44, mrpl-4, best-6, gsnl-1, srab-25, ZK816.1, Y64G10A.2, eaf-1, B0304.4, iff-1,
ttr-5, lmbr-1, bcl-7, vpat-1, H37A05.4, F53G12.8, K02E7.10, D1086.5, Y39F10A.3, T23F2.5, str-174, R11G1.7, W06F12.2, Y70G10A.3, K05F1.9, F52D10.6, prdx-3, R07B7.8, srx-87, srh-62, F55A11.6, nkcc-1, Y6E2A.1, F22B5.5, F41C3.7,
Y41E3.461, mau-2, T02H6.8, C50A2.7, txl-1, C14B9.2, klp-12, F46F5.14, C24H11.1, spig-13, ndg-4, F25B3.4, unc-1, bath-7, blos-8, mrrf-1, Y55F3AM.21, pqn-29, C54D10.4, C54G4.5, F46F5.13, ssp-28, F30A10.15, F55A11.8, M04D5.3,
nhr-288, damt-1, lipl-3, F27C1.4, fbxa-24, cacn-1, srh-82, ets-6, ugt-34, F54C8.6, srx-85, nep-25, Y116A8A.2, rpn-7, F57A10.2, srbc-2, F09G2.8, C02F5.2, cyp-13A10, nssp-38, D1081.3, srlf-28, R11G1.2, F54G2.1, C15B12.9,
fbxb-119, mua-3, hrpf-2, let-19, plpp-1.1, VC5.2, K09F6.6, nlp-119, F07A11.1, C13A2.3, T27C5.12, srz-90, fbxa-219, F35F10.10, F52E1.14, srx-117, C26B2.5, F52G3.5, T06G6.3, W03D8.11, Y40H7A.2, cest-25, srh-130, mpst-2, gadr-3,
eri-3, C25F6.8, ceh-14, R12E2.8, gei-6, psf-1, tbc-17, exos-4.2, ZK1127.13, F11A5.5, srx-137, B0281.5, srw-140, fbxa-114, C14B4.2, T20D4.11, pbs-3, agns-1, ipgm-1, eco-1, col-49, ZK6.8, gad-1, C37C3.9, srbc-7,
fath-1, R03G8.1, W01B11.1, T15B12.1, F22F1.2, C08G9.1, B0403.5, F26A3.4, ZK849.1, F18C5.10, sams-5, nsph-4.2, Y65B4BL.6, K12H6.7, Y4C6B.2, ucr-2.1, best-1, fbxa-160, hda-3, K01A6.5, rps-23, spe-55, clec-185, F54C8.1, Y87G2A.2,
F46B6.4, F31E8.4, rnf-1, tag-321, rbd-1, M151.7, cpna-3, npr-45, tomm-70, H12I19.8, dnj-11, F02H6.4, Y71F9B.1, T18D3.5, Y37D8A.4, C05C8.5, mtm-10, Y51B9A.9, C17C3.13, T08A9.13, K03B4.1, vti-1, nrfl-1, gtnt-30, F54D10.9,
dnj-8, F28B3.1, srbc-76, Y39F10C.1, C26G2.2, T01D3.3, fbxa-21, T25D1.1, Y18D10A.22, T12G3.6, col-142, epg-8, Y110A7A.21, T14F9.2, R155.4, F40G12.9, natc-2, R74.2, gcy-13, ZC190.5, F55C9.6, K08D10.9, ZC204.13, F54D5.2, F33A8.7,
F23C8.8, smz-1, Y37H2A.13, H12D21.2, Y68A4A.10, gtnt-44, cox-15, nhr-181, F18E2.15, Y6E2A.4, str-114, fbxb-80, T22F7.3, grd-10, madf-10, pitr-1, ZK1098.11, T25F10.1, Y59A8B.25, gst-16, kat-1, pes-2.1, F42A9.9, F25H9.2, C14C6.2,
srbc-17, clc-21, E04F6.4, srbc-22, far-3, abu-9, C27A7.9, clc-3, srx-80, frpr-8, alh-12, F52D10.4, R08D7.4, T09F3.5, epac-1, ZK418.6, srh-186, T02B11.6, swt-6, smn-1, C09F12.3, imb-1, npr-42, F53F4.11, glct-5,
R74.7, clec-96, slc-25A37, ZK180.8, F23H11.5, feh-1, col-40, F49D11.7, acl-5, txdc-9, imph-1, C18H7.12, mig-32, anr-11, Y65B4A.9, spp-22, C13G5.2, Y55F3C.13, Y13C8A.1, K08H2.5, K06A4.6, W02B3.3, fkb-3, R02D5.10, ept-1,
F19B2.5, fdx-2, dnc-4, cki-2, smcl-1, ugt-39, M02E1.1, T22C8.3, usp-4, C17G10.6, Y71F9AL.2, gtnt-2, srd-56, kmo-1, T23B7.2, T06E6.10, mog-4, swt-3, W04C9.4, elp-1, ivns-1, ppk-3, F35F10.14, srx-54, cha-1,
enu-3.3, bath-46, T10E9.2, C45B2.2, rps-15, srg-23, ndub-10, C40H5.2, W09C3.3, C39B10.1, F40G9.6, C28C12.1, C25F9.15, R07E5.5, F58D2.4, srt-28, nhr-285, lntl-1, srbc-16, T24H7.8, Y71F9B.14, Y43D4A.4, K08D8.3, alg-3, R52.6,
C15C6.2, bet-1, srw-88, F58D5.9, srw-33, F38H4.4, ZC204.17, eol-1, C55A6.6, irld-53, col-181, lurp-1, C36B7.4, sld-2, exo-3, srz-85, aip-1, mlt-11, scpl-1, srh-79, atf-4, ZK228.10, F52D10.2, nhr-95, kin-24,
leo-1, F59A6.3, F01G10.5, gldc-1, K02E2.11, R02E4.1, rga-2, W01A11.7, W01C8.5, sra-18, hlh-15, F13E9.11, C01B9.1, lmtr-3, Y51F10.7, spcs-1, B0391.14, C29F7.1, gar-3, Y50E8A.1, lipl-2, C24H12.8, srh-219, W05G11.2, axl-1,
spch-3, F47F2.1, Y51H4A.21, lgc-15, cpsf-1, irld-10, K12H4.7, nep-14, nlp-59, K02E11.10, ZK1307.9, nlp-89, dnj-29, pdi-1, asic-2, tin-10, ZC487.1, ech-2, ace-1, ZC262.1, nlp-35, F48C5.2, ZK354.8, nhr-190, T01B7.5,
fars-1, Y54G2A.52, F21F12.1, R05G6.11, CE7X_3.1, F23D12.2, F10D11.5, F58F9.4, ZK105.8, T23F6.3, F02H6.2, Y46D2A.1, F16G10.8, bus-1, fbxb-41, mcm-2, pes-5, Y17G9B.8, tbp-1, clec-26, Y41D4A.4, gcs-1, C14A4.6, oac-5, srd-70,
T04A11.2, F38G1.3, srb-17, kbp-2, sra-30, dbd-3, C05C10.3, T09F5.20, Y38E10A.9, F10G2.7, pstk-1, mppb-1, tiar-2, pop-1, alh-10, dec-7, sdz-30, C05E11.6, rpl-28, R10A10.1, sti-1, mec-7, srz-70, Y60A3A.21, K11H3.2,
bath-29, srz-96, T06E4.5, grsp-2, col-36, Y37E11B.5, C34B2.11, cle-1, hpo-30, T20F5.7, pes-2.2, slc-36.1, T03D3.5, ZC449.7, hrg-9, F32H2.6, htp-3, gpx-2, math-37, cal-4, ZK616.8, acs-21, F40F9.3, F56H9.2, egl-6,
F22H10.3, F02C9.2, rfc-3, srh-248, tsp-12, asg-2, nspe-5, F28B1.4, xbx-1, F21D12.3, C29G2.6, tol-1, T24A6.2, C08F8.6, memb-1, F54B11.5, scm-1, fbxc-3, K10H10.10, T28H10.1, fbxb-39, Y52D5A.2, str-163, asp-6, ztf-2,
nspg-9, ceh-83, oaz-1, R03G8.6, npr-17, W08F4.13, oac-40, F49E12.7, srh-290, R11G10.3, srh-214, F14D7.8, nucb-1, fbxa-23, hrg-14, srz-64, ztf-7, T06F4.1, str-109, W06F12.3, F55D12.5, adpr-1, rod-1, pde-5, srz-97,
K02B12.2, clec-261, maph-1.2, Y45F3A.5, T20D4.4, tax-4, cutl-8, reps-1, T27A10.5, F59A1.11, K02B9.3, zig-3, ZK1240.11, amx-2, E03H4.8, nhr-203, W08E12.5, mop-25.3, let-23, irld-55, K05F6.4, C26B2.8, Y53H1A.7, fbxa-99, R08F11.1,
C33D9.13, algn-13, nssp-91, F19C6.3, grd-5, math-3, tbc-11, srh-7, tsp-3, R13D11.1, gtnt-46, nuaf-7, ZK899.5, gstk-2, F55C9.11, cus-2, syx-17, snx-27, ilys-3, R13A5.15, Y57G11C.48, str-112, C13E3.1, eat-17, ZC373.5,
fbxc-53, F09C12.2, vig-1, C36C9.5, Y22D7AL.11, cyp-34A7, kin-23, srz-58, F57E7.4, F41G4.5, C55A6.12, Y69A2AR.25, Y71F9AL.1, srw-3, F46C5.4, Y59A8B.24, rde-12, srh-123, tps-2, ZK662.5, C35D10.12, fbxb-83, C45E1.5, dmsr-1, unc-77,
srsx-22, ckb-3, F16B4.6, itx-1, rec-8, str-25, kin-2, mrck-1, vps-35, W08F4.12, B0034.2, cyp-35A3, C31H1.2, iglr-2, srd-20, fut-8, unc-73, Y50C1A.2, Y59E1B.2, W02H5.16, idpp-16, srz-1, H31G24.1, Y39B6A.34, sre-2,
Y54F10AM.8, C06G3.3, srab-1, lin-3, lam-3, R105.1, dld-1, C50E3.9, unc-78, F01G10.9, hlh-29, hmg-12, T19D12.6, rsp-3, F09F7.6, T26C11.3, abu-5, srf-2, C25F9.12, ZK418.10, nifk-1, hum-6, etfm-1, tag-65, W02H3.3,
msrp-6, strt-7, lfi-1, pals-8, ncx-10, C08B6.8, Y27F2A.11, ZK1053.2, abhd-3.2, fipr-19, K04F10.3, T19D2.3, plep-1, Y53F4B.16, srz-3, flp-9, Y73B6A.1, npp-27, T02E1.6, cyp-13A7, tyr-3, clec-195, F40D4.12, F57C2.5, C23F12.3,
Y15E3A.4, chil-3, clec-58, set-32, spe-49, C54G4.7, mtre-1, C35D10.3, ipp-5, pbs-5, hrg-11.4, C09H10.5, F07C6.4, F54D12.11, F27C8.3, dmsr-2, C06A8.6, nol-10, str-172, srh-266, F23F1.2, gba-1, grl-9, ZK1193.4, zwl-1,
T07D1.5, H12I13.2, cey-2, tpan-1, ZK353.9, tsen-2, R13A5.11, R119.5, csc-1, kcc-3, msp-57, txt-12, tag-89, F10E9.11, T16G1.4, K08E4.7, str-8, Y19D10A.11, srt-11, str-222, T08B2.15, pwp-1, srg-14, C53B7.6, str-227,
C16C8.17, pde-3, Y22D7AL.13, Y53G8AM.6, srh-247, clec-217, F40E3.6, Y75B8A.19, H32K16.2, ftn-2, lin-29, nemt-1, lgc-9, T27A3.8, zhp-3, ZK1098.2, srv-21, C48B6.9, lite-1, T03F6.7, F59C6.18, cwf-19L2, F36F2.8, nab-1, C28A5.6,
H12I13.5, T25B2.1, lgc-37, glr-10, sbp-1, ola-1, C55C3.1, T23B5.4, cyp-31A2, srj-49, fbxc-11, nape-1, R151.8, cls-2, elf-1, T26G10.1, str-86, F59A3.12, str-267, wars-1, mab-7, crml-1, R09E10.6, F11G11.13, ncx-9,
C29A12.22, 21ur-14916, srz-23, Y17D7C.2, npr-36, cror-1, str-154, srz-79, dkf-2, ptr-23, F36A2.11, lmtr-5, C09H10.9, let-767, rgs-3, C52A11.3, F46C3.7, R06F6.12, T08B2.12, oxy-4, F15E6.10, Y67D8C.2, nspd-2, W02B12.13, Y38C1AB.7,
F56A4.4, oac-4, T15B7.1, str-232, srz-102, snb-1, C03H5.4, F31B9.4, har-1, math-19, R02E12.4, F44E7.7, C24H11.5, immt-2, F17H10.4, T26C5.2, math-38, acdh-2, str-177, srx-59, 21ur-15639, dhs-12, C08A9.3, aex-4, F15H10.5,
mis-12, ZK757.10, srx-62, srbc-9, C27F2.6, sdz-6, abu-15, clec-207, Y22D7AR.7, smg-1, R10E9.3, spp-25, 21ur-15364, Y75B8A.34, dnj-1, gex-5, C05C9.2, srw-144, T07C4.12, myrf-2, F02E9.1, C31B8.1, C48B4.13, nft-1, T23F1.3,
F11A1.2, snx-14, D1025.1, C14A6.3, T28D9.12, sqv-3, M7.12, Y54G2A.40, ego-2, F54B3.2, Y51B9A.5, Y40H7A.10, rft-1, str-238, F09C6.11, twk-20, C33B4.4, nhr-196, hst-1, T16G12.8, T25E12.14, pals-16, vab-8, srxa-19, aagr-4,
F26F2.2, C08F1.6, T26A5.2, Y71G12B.31, F56A11.4, fbxa-26, oac-22, pir-1, stdh-2, C34D4.2, srh-192, str-37, F55C9.5, F41D3.11, mig-18, R151.4, R11G1.1, M05D6.3, ZC443.2, H05L14.1, trmt-10C.2, K09D9.11, H20J04.1, C36A4.4, pabp-2,
nep-17, F56F4.3, W03D2.6, K08H2.3, F56B3.9, asah-1, dhs-23, F21F3.2, F42A10.6, srh-128, ddp-1, F42H10.6, F26D2.14, T26C12.2, K09A9.6, snf-1, lem-2, F13B12.7, nfyc-1, clec-182, unc-82, fli-1, C33F10.4, clec-78, K11C4.1,
sru-45, F13B6.2, cox-11, sru-8, cyy-1, Y51H7C.9, rps-2, M01E5.1, srh-61, ZK899.2, str-221, F44A6.3, unc-4, srw-137, eri-5, Y71H2AL.2, nssp-34, K04B12.2, atg-4.1, srh-41, M01G12.2, rev-1, F47C12.11, K08H2.10, fbxc-8,
C15B12.1, pst-2, srh-299, spr-3, sma-4, F48C1.3, aly-1, C46C2.6, F52F12.8, D2062.4, neto-1, dcap-2, H12I13.6, T05G5.5, nssp-15, ilys-6, F38B6.7, hum-2, F21A3.4, hizr-1, T02H6.10, srd-41, C16C10.9, srg-58, sri-57,
ifas-3, oac-56, uba-1, gcn-1, apg-1, nop-1, ehs-1, ins-19, ZK1127.6, srx-73, srlf-30, fre-1, F25H2.7, tbcc-1, hsd-3, bec-1, F41D3.6, C24H12.7, nhr-189, ttr-9, vab-2, T25B6.5, rme-2, fbxc-9, T09A5.5,
R10E8.5, cox-5A, W02D9.4, fbxa-85, D1046.16, pole-2, scc-1, umps-1, Y69A2AR.14, B0280.7, ZK112.5, srg-61, F27D4.4, cpna-4, K05F1.1, dig-1, mfsd-8.1, npr-30, F22F4.4, Y23H5B.7, F41G3.5, kin-10, sgo-1, B0035.3, Y87G2A.19,
slfl-3, M01B12.4, T04D3.1, nhx-5, ZK1320.5, srh-231, gldi-3, C37A2.8, irld-26, hint-1, ZK809.8, zer-1, 21ur-15540, rab-33, srx-34, clec-186, Y40H4A.2, T05D4.2, msd-2, irld-8, sri-67, Y106G6D.8, nssp-76, T28A8.3, W02D9.8,
F39H11.1, zip-10, fsn-1, sel-12, R04B5.7, kcnl-4, pmr-1, rsp-4, fbxb-65, W06B4.1, mec-17, T13F2.2, W08F4.5, clr-1, txt-18, C05C12.6, Y22D7AR.12, nhr-187, bath-24, R53.4, F54F2.7, K04F10.2, nfi-1, srx-129, daf-31,
dct-7, srd-45, Y53C12A.6, ccch-3, sahd-1, F47B7.2, sek-4, ZK105.5, ops-1, srsx-2, K10D2.8, ZC196.3, C18F10.2, Y106G6H.8, Y47H9C.9, C30G12.4, F26D10.13, T24E12.2, flp-14, asd-1, cec-3, C55B7.3, ZK662.6, T07E3.4, C10C5.5,
srbc-40, R05H5.7, parp-2, epi-1, srbc-26, sri-32, Y57A10A.3, W08E12.7, mtl-2, unc-61, F55F1.2, F08B4.3, C17C3.2, tag-96, K01A12.2, lin-22, math-23, mab-21, srsx-18, glc-3, oac-23, D1086.6, srh-19, F49C5.5, ncbp-2,
rga-1, K09E4.4, nipi-4, dpf-1, K11D12.7, F43H9.4, mvb-12, srbc-82, F17H10.2, mig-22, eif-2gamma, acox-3, clec-205, str-96, K01G12.3, nduv-3, Y69H2.9, dct-5, F12A10.8, srbc-57, T04B8.5, F26E4.2, K11H12.10, tbx-35, T05B4.13,
R186.3, irld-64, Y105C5A.1272, F01G12.1, Y82E9BR.8, Y40B1B.7, Y94H6A.7, T01E8.1, Y39G10AR.16, C36E8.6, srg-55, K09C4.10, str-1, spsp-1, exos-3, Y48G10A.2, B0310.2, B0024.15, C52E4.12, Y69H2.10, C25D7.5, sup-35, dap-3, rcd-1, K09F6.5,
sfxn-1.4, gfm-1, F55G1.1, F07C3.9, srz-60, Y51H4A.22, F49C5.11, rab-28, srw-17, dcaf-13, caap-1, C28D4.8, Y65B4BL.7, T04C12.9, clec-2, B0491.6, gpla-1, C04F6.7, ttr-2, old-1, snf-7, H20E11.3, M01B2.13, exos-9, ZK563.2,
egc-2, lys-8, K12B6.11, F35E8.13, F17B5.10, C13F10.6, ribo-1, F21D5.3, F02D8.9, col-121, E02C12.11, Y66D12A.13, mrps-23, srb-3, pks-1, F11C7.6, Y41D4B.6, gcy-3, str-159, hrpk-2, F53F4.12, affl-1, C13B9.2, srj-1, C17E7.12,
clec-32, cmt-1, Y67A6A.1, F23B12.1, F46B3.9, cec-6, mam-8, nhr-214, zig-4, F21D5.7, nlp-3, hot-2, ZK945.7, atf-2, hlh-14, clec-102, C17E4.20, F26A3.7, F34H10.3, F22B8.3, ZK666.8, F43G9.13, nstp-7, clec-72, cyp-35A4
